Organism: Homo sapiens
Source: ChEA3 tissue library, cervix
Content: genes co-expressed with the factor in samples of this tissue

Co-expressed genes (299):
HECTD4 KIAA1671 UBR4 CHD6 HERC1 ZZEF1 RNF213 KMT2C PRKDC NF1 LRRC37A2 TRRAP HUWE1 INSR MACF1 VPS13D INPP4A HERC2 PHLPP2 SARM1 VPS13C DIDO1 MICAL3 AGO2 NFAT5
IGF1R TMEM44 MDN1 LRIG2 DYNC1H1 ITPR2 VPS13B EFHC1 B4GALNT2 MON2 TBC1D8 ACACA RP11-619A10.1 CEP192 DNAH1 NR2C2 SPTBN1 ATP10B CHD4 REV3L NHS SZT2 TPST2P1 BIRC6 INTU
HEATR5B DDHD1 IRGQ USP54 L3MBTL1 APOL4 ALMS1 PDP2 SYNE2 HERC2P3 CUL9 SMG1P7 TANC2 MID1 NOTCH2 AP000347.2 ANKFY1 PHKA2 PCNX1 RGPD8 CABIN1 UBR5 ZNF471 SPG11 NCOR1
SMG1 NADSYN1 LRRC37A4P RPAP2 SMYD4 PTPRS TMEM182 TYRO3P WDR27 GADL1 HERC2P9 KCNC4 AKAP13 POLR3A FAM228B LMTK2 IGF2R CCDC144BP CELF1 BMS1P1 CPLANE1 DENND3 PPM1L UBR2 NOPCHAP1
ZXDC RP11-562A8.1 USP34 GOLGA2P5 TRIM66 RP11-793H13.12 KANSL1 ERVW-1 CECR7 NHLRC2 DUXAP9 ANAPC1 NUDT13 EGLN3P1 TIMM23B FRK AL589743.1 WASH5P ZNF621 ARL17A TIGD1 ENOSF1 MGA CLASP2 PDCD11
TRAPPC3L PEAK1 TACC2 ANKHD1 ZNF445 THADA RP11-124L9.2 EP400 ASH1L JRK SDHAP2 RP11-532F6.2 CELSR1 SHPRH SFT2D2 UBN2 HEG1 AC024560.3 KNOP1P2 PRTG MCM3AP RBM5 KMT2D LRRC37A17P GLG1
DLG5 MTCL1 SCAI ASXL1 RBM33 ECHDC2 NCBP3 SNX18P1Y HIF1AN TRAPPC9 CSPG4P12 RP11-453N18.1 ZNF324 TUT4 CCDC57 ZNF562 FAM241A ATM MIPOL1 MOV10 TRPM7 ARHGEF4 ZFP41 ABCC5 TMEM45A
NTN1 MYO19 SLC7A6 SULT1B1 CFAP69 BSN KDM5A AHNAK RP11-214J9.1 CCDC122 HERC2P2 POU6F2 ORC4 ATP11A CDC42P1 SLC22A23 GOLGA8B IQGAP1 ATR PRR14L UGGT1 EFCAB3 DZIP1L TCTN1 SMG1P5
PLEC USP24 DGCR8 RBM15 UBR3 RP11-1070B7.3 RP11-177N22.2 HPS4 SPTBN2 PI4KA AC156455.2 TICRR ARHGEF28 AL354822.1 EZH1 SPTAN1 DDX17 FGF13 CLDN20 PNPLA3 POTEI KPNA5 POLE CHCHD4P5 RDH16
C2CD3 POLR2J2 AC011330.5 HELLS NXNL2 RBM12B XPO5 FAM120C UNC80 AL356585.1 AL356585.2 BBS5 CLIP1 KRT18P62 BPTF PHB1P19 MYLK3 TRIO SLC22A25 BMS1P22 PFN1P2 OPHN1 GAPDHP39 LAMC3 ACOT11
USP9X CYB5R5 ZNF446 TMEM63A ZBTB37 SUGP2 TAB3 TLL1 RP11-680L20.1 SLC25A16 NANOGP1 SLC25A29 TBC1D8B KCTD4 TNPO1P1 RP11-39E3.4 NPEPPS MPHOSPH9 PGAP1 RAB5CP1 EEF2K ABCB9 PGAM1P11 NFX1 AP004290.1
SLC2A11 RP11-1023L17.1 CES3 FNBP4 RP11-420K10.1 ZSCAN30 RP11-497H16.5 WASH6P GGT1 BLOC1S6 SMG1P4 KLC1 SRD5A1 AP000769.1 MARCHF6 EFCAB13 CTD-2311M21.2 UTRN VPS26BP1 AC004813.1 ARHGAP11B PARP6 FAM156A MTO1

Transcription factor: KMT2A (lysine methyltransferase 2A)
